# negative regulation of protein localization to plasma membrane

Organism: Sus scrofa
Source: Gene Ontology annotations
Aspect: biological process
Evidence codes: IEA electronic annotation; ISS sequence or structural similarity

Any process that stops, prevents or reduces the frequency, rate or extent of protein localization to plasma membrane.

Genes annotated directly (1):
- WNK1 (WNK lysine deficient protein kinase 1): involved in, ISS

Genes annotated directly: involved in, IEA (9):
- DAB2 (DAB adaptor protein 2)
- GBP1 (guanylate binding protein 1)
- LRRC15 (leucine rich repeat containing 15)
- NUMB (NUMB endocytic adaptor protein)
- PPP2R5A (protein phosphatase 2 regulatory subunit B'alpha)
- TGFB1 (transforming growth factor beta 1)
- WNK3 (WNK lysine deficient protein kinase 3)
- WNK4 (WNK lysine deficient protein kinase 4)
- ZDHHC18 (zinc finger DHHC-type palmitoyltransferase 18)

Further genes annotated to more specific terms (3):
- PKDCC (protein kinase domain containing, cytoplasmic)
- LYPLA1 (lysophospholipase 1)
- LYPLAL1 (lysophospholipase like 1)

Identifier: GO:1903077
Synonyms: down regulation of protein localisation in plasma membrane; down regulation of protein localization in plasma membrane; down regulation of protein localization to plasma membrane; down-regulation of protein localisation in plasma membrane; down-regulation of protein localization in plasma membrane; down-regulation of protein localization to plasma membrane
Parent terms: is a regulation of protein localization to plasma membrane; is a negative regulation of protein localization to cell periphery; is a negative regulation of protein localization to membrane
Regulates: negatively regulates protein localization to plasma membrane
Child terms with annotated genes: negative regulation of Golgi to plasma membrane protein transport (3)
